Kinase: NUAK2 (NUAK family kinase 2)
Species: Homo sapiens
Database: KEA3, HIPPIE library
Content: binding partners from HIPPIE

Interacting proteins (22):
- ACVR1 (activin A receptor type 1)
- AHCYL2 (adenosylhomocysteinase like 2)
- APP (amyloid beta precursor protein)
- BTRC (beta-transducin repeat containing E3 ubiquitin protein ligase)
- CDC37 (cell division cycle 37, HSP90 cochaperone)
- DCAF5 (DDB1 and CUL4 associated factor 5)
- ELAVL1 (ELAV like RNA binding protein 1)
- FBXW11 (F-box and WD repeat domain containing 11)
- FLNC (filamin C)
- HSP90AA1 (heat shock protein 90 alpha family class A member 1)
- HSP90AB1 (heat shock protein 90 alpha family class B member 1)
- LATS1 (large tumor suppressor kinase 1)
- LZTR1 (leucine zipper like post translational regulator 1)
- MARK2 (microtubule affinity regulating kinase 2)
- MARK3 (microtubule affinity regulating kinase 3)
- PPP1R12A (protein phosphatase 1 regulatory subunit 12A)
- PRKAA1 (protein kinase AMP-activated catalytic subunit alpha 1)
- SMAD2 (SMAD family member 2)
- SMAD4 (SMAD family member 4)
- TGFBR1 (transforming growth factor beta receptor 1)
- UBXN7 (UBX domain protein 7)
- USP7 (ubiquitin specific peptidase 7)
